Gene list: GOBP_REGULATION_OF_IMMUNE_EFFECTOR_PROCESS
Species: Homo sapiens
Database: MSigDB 2026.2.Hs, GO biological process
Description: regulation of immune effector process
Exact source: GO:0002697

Members (346):
A2M, ADGRE2, ADORA3, AGER, AHR, ANKRD17, ANXA1, AP1G1, APOA1, APOA2, ARG1, ARID5A, ARRB2, ASCL2, AZGP1, B2M, BATF, BCL10, BRD2, BRD4, BST2, BTK, BTLA, C1QBP, C2,
C3, C4A, C4B, C4BPA, C4BPB, CADM1, CALHM6, CCL19, CCR2, CD160, CD177, CD1A, CD1B, CD1C, CD1D, CD1E, CD22, CD226, CD244, CD274, CD300A, CD46, CD55, CD59, CD5L,
CD69, CD7, CD74, CD80, CD81, CD84, CD86, CEACAM1, CFB, CFH, CFHR1, CFHR2, CFHR5, CFI, CFP, CLC, CLCF1, CLEC12B, CLEC7A, CLNK, CLU, COLEC10, COLEC11, CR1, CR1L,
CR2, CRK, CRTAM, CUEDC2, CX3CR1, CYRIB, DDRGK1, DDX1, DDX21, DDX60, DEFB131A, DENND1B, DHX36, DHX58, DNAJB9, DNASE1, DNASE1L3, ENPP3, EP300, EPHB2, F2RL1, FADD, FBXO38, FCGR2B, FCN1,
FCN2, FCN3, FCRL3, FER, FERRY3, FES, FFAR2, FFAR3, FGR, FOXJ1, FOXP3, FUT7, FZD5, GAB2, GALNT2, GATA1, GATA2, GPI, GRB2, GRN, HAVCR2, HFE, HK1, HLA-A, HLA-B,
HLA-C, HLA-DMB, HLA-DRA, HLA-DRB1, HLA-DRB3, HLA-E, HLA-F, HLA-G, HLA-H, HMCES, HMGB1, HSPD1, HTR2A, ICAM1, IFNA2, IFNB1, IFNL1, IL10, IL12A, IL12B, IL12RB1, IL13, IL17A, IL17F, IL18,
IL18R1, IL1B, IL1R1, IL2, IL21, IL23A, IL23R, IL27, IL33, IL4, IL40, IL4I1, IL5, IL6, INAVA, INPP5D, INS, IRAK3, IRF5, ITGAM, ITGB2, JAK3, JUNB, KIR2DL4, KIT,
KLHL22, KLK3, KLRB1, KLRC1, KLRC2, KLRC3, KLRC4, KLRC4-KLRK1, KLRD1, KLRK1, KMT5B, KMT5C, LACC1, LAG3, LAMP1, LAPTM5, LBP, LEP, LGALS1, LGALS3, LGALS9, LILRB1, LILRB4, LOXL3, LYN,
MAD2L2, MALT1, MAP3K7, MAPK3, MASP1, MASP2, MAVS, MBL2, MICA, MIF, MIR21, MIR302A, MIR520B, MIR520E, MLH1, MR1, MSH2, MYO18A, MZB1, NCF1, NCKAP1L, NCR1, NCR3, NECTIN2, NECTIN4,
NFKBID, NFKBIZ, NLRP3, NMU, NOD2, NOS2, NR4A3, OPA1, PARP3, PAXIP1, PCK1, PDCD1, PDPK1, PGC, PHB1, PHB2, PIK3C3, PIK3R6, PKP3, PLA2G3, PLA2G5, PLCG2, PMS2, PRKAA1, PRKCZ,
PTPN6, PTPRC, PVR, RAC2, RAET1E, RAET1G, RAET1L, RARA, RASGRP1, RASGRP4, RBP4, RC3H1, RC3H2, RIF1, RIGI, RIPK3, RPS19, RSAD2, RTN4, S100A9, SASH3, SCIMP, SECTM1, SEMA7A, SERPINB4,
SERPINB9, SERPING1, SH2D1B, SHLD1, SHLD2, SHLD3, SIRT1, SLAMF1, SLAMF6, SLAMF8, SLC15A4, SLC22A13, SLC7A5, SMAD7, SNX4, SOCS5, SPHK2, SPI1, SPINK5, STAP1, STAT5A, STX4, STX7, STXBP1, STXBP2,
SUPT6H, SUSD4, SYK, TAC1, TBX21, TFRC, TGFB1, TGFB2, TGFB3, TICAM1, TIGIT, TLR9, TMBIM6, TNF, TNFRSF14, TNFRSF1B, TNFRSF4, TNFSF13, TNFSF18, TNFSF4, TP53BP1, TRAF2, TRAF6, TREM2, TRIL,
TRIM6, TRPM4, TYROBP, UFL1, ULBP1, ULBP2, ULBP3, UNC13D, USP17L2, USP5, VAMP7, VAMP8, VSIG4, WAS, WNT5A, XBP1, XCL1, YWHAG, ZBTB1, ZC3H12A, ZP3
